STK36 (serine/threonine kinase 36)
Homo sapiens, KEA3, STRING.bind library

Content: physical partners from STRING

Interacting proteins (10):
- CSNK1D (casein kinase 1 delta)
- CSNK1E (casein kinase 1 epsilon)
- GLI1 (GLI family zinc finger 1)
- GLI2 (GLI family zinc finger 2)
- GLI3 (GLI family zinc finger 3)
- PRKACA (protein kinase cAMP-activated catalytic subunit alpha)
- PRKACB (protein kinase cAMP-activated catalytic subunit beta)
- PRKACG (protein kinase cAMP-activated catalytic subunit gamma)
- PRKX (protein kinase cAMP-dependent X-linked catalytic subunit)
- SMO (smoothened, frizzled class receptor)
